CTSZ (Homo sapiens): relations recorded in curated interaction databases

CTSZ interacts with AAR2 (BioGRID) [PMID 28515276]; BACH2 (IntAct/BioGRID) [PMID 32296183]; BANP (IntAct/BioGRID) [PMID 32296183]; CAPZA1 (BioGRID) [PMID 35831314]; CCNF (BioGRID) [PMID 36114006]; CSDE1 (BioGRID) [PMID 35831314]; CTSS (BioGRID) [PMID 34709727]; CUL3 (BioGRID) [PMID 35563538]; CYSRT1 (IntAct/BioGRID) [PMID 32296183]; EFTUD2 (BioGRID) [PMID 28515276]; EZH2 (BioGRID) [PMID 36517590]; FBXO2 (BioGRID) [PMID 33961781]; FBXO6 (BioGRID) [PMID 22268729]; FHL5 (IntAct/BioGRID) [PMID 32296183]; HNF1A (BIND) [PMID 14988562]; HNF4A (BIND) [PMID 14988562]; HNRNPH1 (BioGRID) [PMID 26760575]; HSF2BP (IntAct/BioGRID) [PMID 32296183]; KRT35 (IntAct/BioGRID) [PMID 32296183]; KRT40 (IntAct/BioGRID) [PMID 25416956]; KRTAP1-1 (IntAct/BioGRID) [PMID 32296183]; KRTAP10-1 (BioGRID) [PMID 32296183]; KRTAP10-10 (IntAct/BioGRID) [PMID 32296183]; KRTAP2-3 (BioGRID) [PMID 32296183]; KRTAP2-4 (IntAct/BioGRID) [PMID 32296183].
CTSZ interacts with KRTAP3-3 (IntAct/BioGRID) [PMID 32296183]; KRTAP5-9 (IntAct/BioGRID) [PMID 21516116, 25416956, 31515488, 32296183]; KRTAP6-3 (BioGRID) [PMID 32296183]; LGALS8 (BioGRID) [PMID 34225486]; MID2 (IntAct/BioGRID) [PMID 25416956, 32296183]; MTUS2 (IntAct/BioGRID) [PMID 25416956, 31515488]; NBPF19 (BioGRID) [PMID 32296183]; NOTCH2NLA (IntAct/BioGRID) [PMID 25416956, 31515488, 32296183]; NOTCH2NLC (IntAct) [PMID 32296183]; NUDC (BioGRID) [PMID 35831314]; PIH1D1 (BioGRID) [PMID 28515276]; PLEC (IntAct/BioGRID) [PMID 30021884]; PLK2 (IntAct/BioGRID) [PMID 26496610]; PLSCR1 (IntAct/BioGRID) [PMID 25416956]; SCRN1 (BioGRID) [PMID 33961781]; SEPTIN10 (BioGRID) [PMID 35831314]; TGOLN2 (BioGRID) [PMID 35696571]; TMEM106B (BioGRID) [PMID 33545068]; TMEM192 (BioGRID) [PMID 33545068]; TNS2 (IntAct/BioGRID) [PMID 32296183]; TOP3B (BioGRID) [PMID 35748872]; TRIM26 (BioGRID) [PMID 33869196].